Organism: Homo sapiens
Source: ChEA3, Enrichr query co-occurrence library
Content: the 300 genes that most often appear with the factor in gene lists submitted for enrichment analysis

Co-occurring genes (298):
LRIG1, NCOA3, BHLHE40, AURKB, HOOK2, EHMT2, DDR2, EGR1, TFAP4, MEX3A, PXDN, HHAT, SOX4, DDAH2, CELSR1, GDF15, PKN1, MYC, PDPK1, CHEK2, DDIT4, VARS1, FANCA, NPPC, UHRF1,
ID3, TUBB2B, CBX2, NEURL1, FOS, POLR1B, PTP4A3, DPYSL2, CDKN1A, IER3, KCTD15, NFIC, FZD9, PBX2P1, EFNA2, TK1, RCOR2, JUN, MCM7, ID1, KLF4, HMGA1, IRS1, SOX12, STMN1,
CDCA7, TUBB2A, HOOK1, JUNB, NR4A1, MYCN, LMNB1, DLEC1, HSPB1, CCND1, FZD2, NREP, MRTFA, PCDHB16, KIFC1, SBK1, DHRS3, FSCN1, TINAGL1, NR2F1, SLC1A5, DNMT3A, MYBL2, LFNG, ITM2C,
SOX11, DDOST, CTXN1, LPAR1, TCF19, SGK1, CITED2, PIMREG, ID2, TXNIP, SERPINB8, CACNA1A, PLPPR3, TRAF3, UBE2C, DHX8, DUSP12, ATF3, MARCKSL1, DUSP6, HELLS, DUSP4, TGIF1, SOAT2, ABCB1,
TGFB2, CHD6, HMGB2, E2F2, CCNA2, CXXC5, RARA, ELOVL6, TCF7L1, MEX3D, NT5DC2, FOXM1, FASN, LRFN4, VSIG2, BIRC5, LRP5, RRM2, VCAN, SLC29A1, ETV4, ZFP36L1, SMIM29, SERPINH1, FBXL19,
FGFR1, NR1D1, BTG2, MLF2, CDT1, MCM3, PIGU, BCL2, MEX3B, PHLDA1, FZD7, EGR2, MDK, HYAL1, TNXB, VEGFA, CHAF1A, CDC25B, TRIB3, PLK1, MCM5, MYB, PHGDH, SLC6A9, CHTF18,
POLR2D, POLR1G, ANK1, MCM6, SLC7A5, BRD2, IGFBP4, HES6, PRKCSH, MKI67, SOCS3, RCC2, PDGFA, CTDSP2, KHSRP, IFIT3, GADD45B, THBS1, MAZ, CSRP2, BAHCC1, C3, BCL3, BACH2, IRX3,
CELSR3, LGALS12, HECA, MIDN, GATD3, FKBP5, TGIF2, SALL2, C2, CXCR4, BMF, CROCC, TNRC18, DBN1, FOXP4, MEIS2, MEST, GC, IRS2, MACROH2A2, FADS1, FAM43A, SYNPO, SLC1A4, RNASE12,
LIMD2, FEM1C, DPYSL5, RARG, LSM2, KIF20A, ISYNA1, DNPEP, COLEC11, CXCL10, TTYH3, KIF26B, SLC7A11, CDC20, PDGFC, CCND2, ARRDC3, RING1, CYP1B1, DPYSL3, GSE1, FOSL2, SIX5, H2AX, PRIM1,
TONSL, SATB1, ARID3A, DTL, TAGLN, TET1, HUNK, COL11A2, CIRBP, PRRC2A, SLC2A1, ADM, COL1A1, RUNX1, PSAT1, SLC25A21, TBC1D16, PBX1, BEND3, BCL11A, TOP2A, FAM171A2, DLL1, RGS16, NOTCH1,
NUPR1, ZFHX3, MPP3, SOCS2, CADPS2, NR2F2, PKDCC, IFIT2, LGALS13, CXXC1, MMP11, SLC16A3, CKB, DDR1, SRC, E2F1, NNAT, BBC3, ZMYND8, FJX1, SDC4, CCN1, MYCL, FST, LGALSL,
FADS2, TEAD2, E2F7, IRF1, ARL4C, CDCA8, CIT, ASNS, PCDHGA5, E2F8, KANK2, PLK2, MTSS1, PATZ1, SOX9, GPSM3, PRNP, RAD54L, BRCA2, SMAD3, CDK1, KLF6, LTB

Transcription factor: ZBTB12 (zinc finger and BTB domain containing 12)
